# TMTC3

Organism: Homo sapiens
Source: Enrichr library BioPlex 2017
Set type: proteins that physically interact with the named protein or belong to its complex
Resource: http://bioplex.hms.harvard.edu/

Genes (10):
CDH5, TRHDE, HTR3A, NCEH1, ZACN, HTR3C, SCN3B, LYZL2, CHRND, DEFA5
